# pigment cell differentiation

Organism: Drosophila melanogaster
Source: Gene Ontology annotations
Aspect: biological process
Evidence codes: IMP mutant phenotype

The process in which a relatively unspecialized cell acquires the specialized features of a pigmented cell, such as a melanocyte.

Genes annotated directly (1):
- sdk (sidekick): involved in, IMP PMID:9310325

Further genes annotated to more specific terms (9):
- HPS4 (Hermansky-Pudlak Syndrome 4)
- Blos3 (Biogenesis of lysosome-related organelles complex 1, subunit 3)
- eya (eyes absent)
- car (carnation)
- p (pink)
- Rab32 (Rab32)
- rb (ruby)
- ca (claret)
- g (garnet)

Identifier: GO:0050931
Synonyms: chromatophore differentiation; pigmented cell differentiation
Parent terms: is a cell differentiation; part of developmental pigmentation
Child terms with annotated genes: pigment granule maturation (8); pigment cell development (1)
